Organism: Homo sapiens
Source: Harmonizome dataset DGIdb Drug Targets 2026
Set type: drug
Association: protein-drug associations by data aggregation and curation
Measurement: association by data aggregation

Genes (2):
HRH1, CYP2D6

Gene set: DIMENHYDRINATE
The diphenhydramine salt of 8-chlorotheophylline. Its effects are similar to those of diphenhydramine, but it is less potent. It was thought that by combining the antiemetic effects of diphenhydramine with the mild stimulant effects of 8-chlorotheophyline, the extreme drowsiness induced by the former would be mitigated. However, the sedation caused by diphenhydramine is considerably stronger than the stimulation caused by 8-chlorotheophylline. Dimenhydrinate is used mainly as an antiemetic in the prevention and treatment of motion sickness. (Chemical Entities of Biological Interest Ontology, CHEBI_4604)
Link: https://dgidb.org/results?searchType=drug&searchTerms=DIMENHYDRINATE
